# HOXA10 (homeobox A10)

Organism: Homo sapiens
Source: ChEA3 tissue library, lung
Content: genes co-expressed with the factor in samples of this tissue

Co-expressed genes (300):
HOXA9, CHRNB2, KIF1A, MAZ, BRSK2, SEPTIN3, CDK5R2, CENPV, ACTL6B, ENHO, XKR7, FOXN4, LA16C-60H5.7, CELSR3, RAB39A, DPYSL5, HOXA1, HOXC4, HOXC9, CCDC92B, HCN3, NXPH4, TUBA1B, PRAME, SOWAHA,
HOXD3, B4GALNT4, SCML2, GPRIN1, ANKRD13B, CRMP1, RIMBP2, SCAMP5, NKAIN1, HEPACAM2, PARP1, PODXL2, OGDHL, KIF5C, STMN3, HMX2, PPM1E, HES6, RP11-844P9.2, MGAM2, LRRC14B, EFNA3, VWA5B2, UBE2QL1, COCH,
MAPK8IP2, NCAM1, CPSF1P1, HMX3, CERS6, MNX1, KCNH2, POU2AF2, TFDP1, CACNA1B, MAPK8IP1, SCRT1, DRD2, SSRP1, TMEM121B, TMEM179, INA, TRIM28, KCNJ4, INSM1, FKBP4, RP11-146E13.5, TUBB2B, SCGB1D2, NALF2,
RP11-834C11.12, KCNC1, PDZD4, UNC13A, EN2, ADAM22, KIF5A, CELF3, FAM81A, POU2F3, RP11-496I2.5, YBX1, RP11-345F18.1, HPCA, CBX2, PSD2, NRXN2, RSPO4, ESPN, CDK5R1, DSCAML1, HOXD13, ASCL2, SKOR1, NEURL4,
PIMREG, HOXA7, APLP1, CAMK2N2, DLAT, RCOR2, CKAP5, DLGAP3, SCG3, JAG2, TMEM151B, NGB, NONO, MARCKSL1, SHISA7, IL17RB, PCBP2, ELOVL2, DNAJC6, AC018641.7, IGSF21, BRSK1, ALX3, POLDIP2, ZBTB12,
LMAN1L, MLLT11, RIMS3, TIMELESS, MCM7, SPINDOC, MCM2, LINGO1, HTATSF1, NCAPD3, ISM2, XPO5, DHX9, RUNDC3A, SLC37A4, DONSON, NMNAT2, RBM38, SYP, SMC1A, CHRM4, RP4-604G5.3, HOXD10, UBE2SP2, LRFN4,
HOXA6, KLHL14, ATP5F1B, SYNDIG1, TMEM74, RP11-555K2.2, CCT3, HOXA11, KLHL23, ASPNAT, RECQL4, TPD52, NRTN, HOXC5, KDM1A, GSTM3P1, CLPSL2, LHFPL4, FEN1, RP11-551L14.8, GAL3ST3, ARHGAP33, RP11-12A20.4, RBBP7, SNAP91,
POLE, UCK2, MAP7D2, DPYSL3, TMEM198, WNK2, FBLL1, TUBB, MYCN, RASD2, ADD2, DARS2, JADE3, PAQR4, AASDHPPT, SLIT1, CAMKV, KDM4A, DBNDD1, PGAM2, ADGRB2, MAGEA9B, FAM222A, RIOX1, AVIL,
SMG7, CLSTN2, WASF1, RP11-392E22.5, SEMA6C, JPH3, ATP1A3, ZIC5, RBFA, PELP1, CDH22, RNF2P1, DCUN1D2, RRM1, B4GALNT1, NMU, EPOP, BRI3BP, NUF2, FLRT1, GDAP1L1, FOXO6, HAND2, RP11-250H24.2, DGKZ,
SH3GL2, DLL3, HOXC6, MAST2, SCRT2, PSIP1, SRL, ZIC2, GAPDHS, KCNH3, HDAC2, MEX3A, NUP210, NAP1L4, SAPCD1, URB2, GDF1, MPP2, ZBTB45P1, AZGP1P1, CBLN1, DDN, UBA2, SLC38A3, KCNH4,
HOXD8, LRP8, PAICS, NOLC1, CBX1, ESPL1, AHCY, FOXD3, CUX2, RFPL2, MCM4, IPO9, RNF182, MYB, FANCI, LMNB1, VENTXP5, FEZF1, ONECUT2, PHKA1, ILF3, CKMT1B, CDCA5, TRIM9, CCNF,
BMX, BMS1, PRC1, TOPBP1, PARG, IGSF9, ATP6V0E2, ATAD3A, ELAVL2, RTN4R, RP1-152L7.5, CELSR2, SPAG5, TDH, CDC25A, CDRT15, SRRM3, ADGRL1, BEND3P1, EMILIN3, DUXAP8, FADS2B, ULK4P3, CASP8AP2, RP11-752G15.4
